Organism: Xenopus tropicalis
Source: Gene Ontology annotations
Aspect: biological process
Evidence codes: IBA biological aspect of ancestor; IEA electronic annotation

Genes annotated directly (2):
- rbks (ribokinase): acts upstream of or within, IEA
- rpia (ribose 5-phosphate isomerase A): involved in, IBA

GO term: D-ribose metabolic process
The chemical reactions and pathways involving D-ribose (ribo-pentose). As beta-D-ribofuranose, D-ribose forms the glycose group of all ribonucleosides, ribonucleotides and ribonucleic acids, and also of ribose phosphates, various glycosides, some coenzymes and some forms of vitamin B12.
Identifier: GO:0006014
Synonyms: D-ribose metabolism
Parent terms: is a pentose metabolic process
Child terms with annotated genes: D-ribose catabolic process (1)
